Organism: Mus musculus (genes given as human orthologs)
Source: Harmonizome dataset ENCODE Histone Modification Site Profiles
Set type: histone modification site profile
Association: gene-histone modification site profile associations by modification of histone near gene in cell line
Measurement: histone DNA-binding by ChIP-seq

Genes (2162):
AAAS, AACS, AAGAB, AAK1, AAMDC, AAR2, AARS1, AARS2, AARSD1, AASDH, AASDHPPT, AATF, ABCA1, ABCA2, ABCA3, ABCA7, ABCB10, ABCB4, ABCB6, ABCB7, ABCB8, ABCC1, ABCC10, ABCC4, ABCC5,
ABCC6, ABCD1, ABCD3, ABCD4, ABCE1, ABCF1, ABCF2, ABCF3, ABCG4, ABHD1, ABHD10, ABHD11, ABHD12, ABHD13, ABHD14A, ABHD14B, ABHD15, ABHD16A, ABHD16B, ABHD17A, ABHD17B, ABHD17C, ABHD2, ABHD4, ABHD5,
ABHD8, ABI1, ABI2, ABI3, ABL1, ABL2, ABRACL, ABT1, ACAA1, ACAA2, ACAD10, ACAD11, ACAD8, ACAD9, ACADM, ACADS, ACAP1, ACAP2, ACAP3, ACAT1, ACAT2, ACBD3, ACBD4, ACBD5, ACBD6,
ACBD7, ACCS, ACD, ACER3, ACHE, ACIN1, ACKR1, ACLY, ACO1, ACO2, ACOT13, ACOT2, ACOT6, ACOT7, ACOT8, ACOT9, ACOX1, ACOX3, ACP1, ACP2, ACP5, ACP6, ACSL3, ACSL4, ACSL5,
ACSS1, ACSS2, ACTG1, ACTL6A, ACTMAP, ACTN1, ACTN3, ACTN4, ACTR10, ACTR1A, ACTR1B, ACTR2, ACTR3, ACTR5, ACTR6, ACTR8, ACTRT3, ACVR2A, ACY1, ACYP1, ACYP2, ADAM10, ADAM17, ADAM1B, ADAM22,
ADAM30, ADAM9, ADAMTS3, ADAMTS6, ADAMTSL5, ADAP1, ADAR, ADAT1, ADAT2, ADAT3, ADCK1, ADCK2, ADCK5, ADCY6, ADCY7, ADCY9, ADD1, ADD3, ADGRE5, ADGRG5, ADGRG7, ADGRL1, ADGRV1, ADH5, ADI1,
ADIPOR1, ADISSP, ADK, ADM2, ADNP, ADNP2, ADO, ADPGK, ADPRH, ADPRM, ADPRS, ADRM1, ADSL, ADSS1, ADSS2, AEBP2, AEN, AFF1, AFF3, AFF4, AFG3L1P, AFG3L2, AFMID, AFTPH, AGA,
AGAP3, AGBL3, AGBL5, AGFG1, AGFG2, AGGF1, AGK, AGL, AGO1, AGO2, AGO3, AGPAT1, AGPAT2, AGPAT4, AGPAT5, AGPS, AGTPBP1, AGTR1, AGTRAP, AHCTF1, AHCY, AHCYL1, AHCYL2, AHDC1, AHI1,
AHNAK, AHSA1, AHSA2P, AIF1, AIFM1, AIMP1, AIMP2, AIP, AIRIM, AK1, AK2, AK3, AK4, AKAP1, AKAP10, AKAP11, AKAP13, AKAP7, AKAP8, AKAP8L, AKAP9, AKIP1, AKIRIN1, AKIRIN2, AKNAD1,
AKR1A1, AKR1B1, AKR1B10, AKR7A2, AKT1, AKT1S1, AKT2, ALAD, ALAS1, ALDH16A1, ALDH18A1, ALDH2, ALDH3A2, ALDH4A1, ALDH6A1, ALDH7A1, ALDH9A1, ALDOA, ALG1, ALG10B, ALG11, ALG12, ALG13, ALG14, ALG2,
ALG3, ALG5, ALG8, ALG9, ALKBH1, ALKBH2, ALKBH5, ALKBH8, ALMS1, ALOX5AP, ALOXE3, ALPK1, ALS2, ALYREF, AMBRA1, AMD1, AMD1P2, AMDHD1, AMDHD2, AMER1, AMFR, AMMECR1, AMMECR1L, AMN1, AMPD2,
AMZ2, ANAPC1, ANAPC10, ANAPC11, ANAPC13, ANAPC15, ANAPC16, ANAPC2, ANAPC4, ANAPC5, ANAPC7, ANGPT1, ANGPTL4, ANGPTL6, ANKFY1, ANKHD1, ANKIB1, ANKLE1, ANKLE2, ANKMY2, ANKRA2, ANKRD10, ANKRD11, ANKRD12, ANKRD13A,
ANKRD13C, ANKRD16, ANKRD17, ANKRD24, ANKRD26, ANKRD28, ANKRD36, ANKRD37, ANKRD39, ANKRD40, ANKRD42, ANKRD49, ANKRD52, ANKRD54, ANKRD55, ANKRD9, ANKS1A, ANKS3, ANKZF1, ANLN, ANO8, ANP32A, ANP32B, ANP32E, ANTXR2,
ANXA11, ANXA2, ANXA5, ANXA6, ANXA7, AOX1, AP1AR, AP1G1, AP1G2, AP1M1, AP1S1, AP1S2, AP2A1, AP2A2, AP2B1, AP2M1, AP2S1, AP3B1, AP3M1, AP3S1, AP3S2, AP4B1, AP4E1, AP4M1, AP4S1,
AP5B1, AP5M1, AP5S1, AP5Z1, APAF1, APBA3, APBB1IP, APBB3, APC, APEH, APEX1, APEX2, APH1A, API5, APIP, APLF, APLP2, APMAP, APOBEC1, APOBEC3B, APOBR, APOE, APOO, APOOL, APPBP2,
APRT, APTX, AQP1, AQP11, AQR, ARAF, ARAP1, ARAP3, ARCN1, AREL1, ARF1, ARF3, ARF4, ARF5, ARF6, ARFGAP1, ARFGAP2, ARFGAP3, ARFGEF1, ARFGEF2, ARFIP1, ARFIP2, ARFRP1, ARGLU1, ARHGAP1,
ARHGAP10, ARHGAP11A, ARHGAP12, ARHGAP15, ARHGAP17, ARHGAP18, ARHGAP19, ARHGAP21, ARHGAP25, ARHGAP30, ARHGAP33, ARHGAP35, ARHGAP39, ARHGAP4, ARHGAP9, ARHGDIA, ARHGDIB, ARHGEF1, ARHGEF25, ARHGEF39, ARHGEF4, ARHGEF40, ARID1B, ARID2, ARID3A,
ARID4A, ARID4B, ARID5A, ARID5B, ARIH1, ARIH2, ARK2N, ARL1, ARL14EP, ARL15, ARL2, ARL2BP, ARL3, ARL4A, ARL4D, ARL5A, ARL5B, ARL6IP1, ARL6IP4, ARL6IP5, ARL6IP6, ARL8A, ARL8B, ARMC1, ARMC10,
ARMC5, ARMC6, ARMC7, ARMC8, ARMC9, ARMCX5, ARMH3, ARNT, ARPC1A, ARPC1B, ARPC3, ARPC4, ARPC5, ARPC5L, ARPP19, ARRB1, ARRB2, ARRDC2, ARRDC3, ARSA, ARSG, ARSK, ART4, ARTN, ARV1,
AS3MT, ASAH1, ASAP1, ASB1, ASB15, ASB17, ASB3, ASB6, ASB7, ASCC1, ASCC2, ASCC3, ASF1A, ASF1B, ASH2L, ASIC4, ASL, ASNSD1, ASPH, ASPM, ASPSCR1, ASRGL1, ASS1, ASTE1, ASXL1,
ASXL2, ATAD1, ATAD2, ATAD2B, ATAD3A, ATAD5, ATAT1, ATE1, ATF1, ATF2, ATF3, ATF4, ATF5, ATF6, ATF6B, ATF7, ATF7IP, ATG10, ATG101, ATG12, ATG13, ATG14, ATG16L1, ATG16L2, ATG2A,
ATG2B, ATG3, ATG4A, ATG4B, ATG4C, ATG4D, ATG5, ATG7, ATG9A, ATG9B, ATIC, ATL1, ATL2, ATL3, ATM, ATN1, ATOX1, ATP10D, ATP11A, ATP11B, ATP11C, ATP13A1, ATP13A2, ATP13A3, ATP1A1,
ATP1B3, ATP2A2, ATP2A3, ATP2B1, ATP2B4, ATP2C1, ATP5F1A, ATP5F1B, ATP5F1C, ATP5F1D, ATP5F1E, ATP5IF1, ATP5MC1, ATP5MC2, ATP5MC3, ATP5ME, ATP5MF, ATP5MG, ATP5MJ, ATP5PB, ATP5PD, ATP5PF, ATP5PO, ATP6AP1, ATP6AP2,
ATP6V0A1, ATP6V0A2, ATP6V0B, ATP6V0C, ATP6V0D1, ATP6V0E1, ATP6V1A, ATP6V1B2, ATP6V1C1, ATP6V1D, ATP6V1E1, ATP6V1F, ATP6V1G1, ATP6V1G2, ATP6V1H, ATP7A, ATP7B, ATP8A1, ATP8B2, ATP9B, ATPAF1, ATPAF2, ATR, ATRAID, ATRIP,
ATRN, ATRNL1, ATRX, ATXN1, ATXN10, ATXN2, ATXN2L, ATXN3, ATXN7, ATXN7L1, ATXN7L2, ATXN7L3, ATXN7L3B, AUH, AUP1, AURKA, AURKAIP1, AURKB, AVEN, AVIL, AVL9, AVPI1, AXIN1, AZI2, AZIN1,
B2M, B3GALNT2, B3GALT4, B3GALT6, B3GAT3, B3GLCT, B3GNT2, B3GNT3, B3GNT8, B3GNT9, B4GALNT1, B4GALNT2, B4GALT1, B4GALT3, B4GALT7, BABAM1, BABAM2, BACH1, BAD, BAG1, BAG2, BAG3, BAG4, BAG5, BAG6,
BAHD1, BAIAP2, BAK1, BAMBI, BANF1, BANP, BAP1, BARD1, BATF, BAX, BAZ1A, BAZ1B, BAZ2A, BAZ2B, BBC3, BBIP1, BBOF1, BBS12, BBS2, BBS4, BBS5, BBS9, BBX, BCAP29, BCAP31,
BCAS2, BCAT2, BCCIP, BCDIN3D, BCKDHA, BCKDK, BCL10, BCL11A, BCL2, BCL2L1, BCL2L11, BCL2L12, BCL2L13, BCL2L15, BCL2L2, BCL3, BCL7A, BCL7B, BCL7C, BCL9, BCLAF1, BCLAF3, BCORL1, BCS1L, BDP1,
BEND3, BET1L, BEX4, BFAR, BHLHA15, BHLHE40, BICD1, BICD2, BID, BIN3, BIRC2, BIRC3, BIRC5, BIRC6, BIVM, BKGD, BLCAP, BLM, BLMH, BLOC1S2, BLOC1S3, BLOC1S4, BLOC1S5, BLOC1S6, BLVRA,
BLVRB, BLZF1, BMAL1, BMI1, BMP1, BMP2K, BMPR1A, BMPR2, BMS1, BNIP1, BNIP2, BNIP3, BNIP3L, BOD1L1, BOLA1, BOLA2, BOP1, BORA, BORCS6, BORCS7, BPGM, BPHL, BPNT1, BPTF, BRAF,
BRAP, BRAT1, BRCA1, BRCA2, BRCC3, BRD1, BRD3, BRD4, BRD7, BRD8, BRD9, BRDT, BRF1, BRI3BP, BRIP1, BRIX1, BRK1, BRMS1, BRMS1L, BRPF1, BRPF3, BRWD1, BRWD3, BSCL2, BSDC1,
BSG, BST2, BTAF1, BTBD1, BTBD10, BTBD19, BTBD2, BTBD7, BTBD8, BTBD9, BTC, BTD, BTF3, BTF3L4, BTG1, BTG2, BTG3, BTK, BTN1A1, BTNL10P, BUB1, BUB1B, BUB3, BUD13, BUD31,
BYSL, BZW1, BZW2, C10orf88, C11orf24, C11orf58, C11orf68, C11orf71, C11orf91, C12orf43, C12orf56, C12orf57, C12orf60, C12orf71, C14orf119, C14orf93, C15orf40, C15orf61, C15orf62, C16orf54, C16orf86, C16orf90, C17orf58, C17orf75, C18ORF21,
C18orf32, C18orf54, C19orf12, C19orf25, C19orf38, C19orf44, C19orf47, C19orf53, C19orf81, C1D, C1GALT1, C1GALT1C1, C1orf116, C1orf159, C1orf162, C1orf174, C1orf198, C1orf35, C1orf50, C1orf52, C1orf54, C1orf74, C1QBP, C1RL, C1S,
C20orf96, C21orf91, C22orf23, C2CD2, C2CD3, C2CD5, C2orf42, C2orf68, C2orf69, C2orf76, C3AR1, C3orf38, C4orf33, C4orf36, C4orf46, C5AR2, C5orf15, C5orf22, C5orf24, C5orf34, C5orf52, C6orf136, C6orf141, C6orf47, C6orf62,
C6orf89, C7orf25, C8G, C8orf33, C8orf58, C8orf76, C8orf82, C9orf40, C9orf43, C9orf72, C9orf85, CA1, CA2, CA6, CA9, CAAP1, CAB39, CAB39L, CABIN1, CABP1, CACNA1F, CACNB1, CACTIN, CACUL1, CACYBP,
CAD, CAGE1, CALHM2, CALM1, CALM3, CALR, CALR3, CALU, CAMK1D, CAMK2G, CAMK2N2, CAMKK2, CAMKMT, CAMLG, CAMSAP2, CAMTA1, CAMTA2, CAND1, CANT1, CANX, CAP1, CAP2, CAPN1, CAPN10, CAPN7,
CAPNS1, CAPRIN1, CAPRIN2, CAPZA1, CAPZA2, CAPZB, CARD19, CARF, CARHSP1, CARM1, CARNMT1, CARS1, CARS2, CASC3, CASD1, CASK, CASKIN2, CASP12, CASP2, CASP3, CASP6, CASP8, CASP8AP2, CASP9, CASS4,
CAST, CAT, CATSPER2, CATSPERD, CBARP, CBFA2T2, CBFA2T3, CBFB, CBL, CBLB, CBLL1, CBLN3, CBR4, CBS, CBX1, CBX2, CBX3, CBX4, CBX5, CBX6, CBX7, CBX8, CBY1, CC2D1B, CCAR1,
CCAR2, CCDC107, CCDC117, CCDC12, CCDC120, CCDC124, CCDC126, CCDC127, CCDC134, CCDC137, CCDC138, CCDC14, CCDC142, CCDC15, CCDC157, CCDC159, CCDC167, CCDC17, CCDC171, CCDC174, CCDC18, CCDC181, CCDC186, CCDC22, CCDC25,
CCDC28B, CCDC32, CCDC34, CCDC38, CCDC47, CCDC50, CCDC51, CCDC57, CCDC59, CCDC6, CCDC61, CCDC62, CCDC66, CCDC71, CCDC71L, CCDC74A, CCDC77, CCDC78, CCDC86, CCDC88A, CCDC88B, CCDC88C, CCDC9, CCDC92, CCDC93,
CCDC97, CCDC9B, CCHCR1, CCL25, CCM2, CCNA2, CCNB1, CCNB1IP1, CCNB2, CCNC, CCND2, CCNE1, CCNE2, CCNF, CCNG1, CCNG2, CCNH, CCNI, CCNJ, CCNK, CCNL1, CCNL2, CCNT1, CCNT2, CCNY,
CCNYL1, CCP110, CCPG1, CCR2, CCR3, CCRL2, CCSAP, CCSER2, CCT2, CCT3, CCT4, CCT5, CCT6A, CCT6B, CCT7, CCT8, CCZ1, CD151, CD164, CD180, CD200R1, CD200R1L, CD226, CD24, CD248,
CD274, CD2AP, CD2BP2, CD37, CD44, CD46, CD47, CD48, CD53, CD55, CD74, CD80, CD81, CD82, CD84, CD99L2, CDA, CDAN1, CDC123, CDC14A, CDC14B, CDC16, CDC20, CDC23, CDC25A,
CDC25B, CDC25C, CDC26, CDC27, CDC34, CDC37, CDC37L1, CDC40, CDC42, CDC42BPA, CDC42BPG, CDC42EP3, CDC42EP4, CDC42SE2, CDC45, CDC5L, CDC7, CDC73, CDCA2, CDCA3, CDCA4, CDCA5, CDCA7, CDCA7L, CDCA8,
CDCP2, CDH24, CDIN1, CDIP1, CDIPT, CDK1, CDK10, CDK11B, CDK12, CDK13, CDK16, CDK17, CDK19, CDK2, CDK20, CDK2AP1, CDK2AP2, CDK4, CDK5, CDK5R1, CDK5RAP1, CDK5RAP2, CDK5RAP3, CDK6, CDK7,
CDK8, CDK9, CDKAL1, CDKL2, CDKL3, CDKL4, CDKL5, CDKN1B, CDKN1C, CDKN2A, CDKN2AIP, CDKN2B, CDKN2C, CDNF, CDPF1, CDR2, CDS2, CDT1, CDV3, CEBPB, CEBPD, CEBPG, CEBPZ, CECR2, CELA1,
CELF1, CENATAC, CENPA, CENPB, CENPC, CENPE, CENPF, CENPH, CENPI, CENPK, CENPL, CENPM, CENPN, CENPO, CENPP, CENPQ, CENPS, CENPT, CENPU, CENPV, CENPW, CEP104, CEP120, CEP128, CEP131,
CEP15, CEP152, CEP162, CEP164, CEP19, CEP192, CEP250, CEP295, CEP350, CEP41, CEP44, CEP55, CEP57, CEP57L1, CEP63, CEP68, CEP70, CEP72, CEP76, CEP78, CEP83, CEP85, CEP89, CEP95, CEP97,
CEPT1, CERCAM, CERK, CERS2, CERS4, CERS5, CERT1, CETN2, CETN3, CFAP100, CFAP119, CFAP20, CFAP210, CFAP298, CFAP36, CFAP418, CFAP52, CFAP57, CFAP68, CFAP77, CFAP96, CFDP1, CFI, CFL2, CFP,
CGGBP1, CGNL1, CGRRF1, CHAC1, CHAC2, CHAF1A, CHAMP1, CHCHD1, CHCHD10, CHCHD2, CHCHD3, CHCHD4, CHCHD5, CHCHD7, CHD1, CHD1L, CHD2, CHD3, CHD4, CHD6, CHD8, CHEK1, CHERP, CHFR, CHIC2,
CHID1, CHKA, CHKB, CHM, CHMP1A, CHMP2A, CHMP3, CHMP4B, CHMP5, CHMP6, CHMP7, CHORDC1, CHP1, CHPF, CHPF2, CHRAC1, CHRM4, CHST11, CHST15, CHSY1, CHTF8, CHTOP, CHUK, CHURC1, CIAO1,
CIAPIN1, CIART, CIB1, CIC, CIMAP2, CINP, CIPC, CIRBP, CIRSR, CISD1, CISD2, CISH, CIT, CITED2, CITED4, CIZ1, CKAP2, CKAP2L, CKLF, CKS1B, CKS2, CLASP1, CLASP2, CLASRP, CLCA1,
CLCA4, CLCC1, CLCN2, CLCN3, CLCN4, CLCN5, CLCN6, CLCN7, CLDN12, CLEC10A, CLEC12A, CLEC16A, CLEC2D, CLEC3B, CLEC4E, CLHC1, CLIC4, CLIP1, CLIP2, CLK1, CLK2, CLK3, CLK4, CLN3, CLN5,
CLN6, CLN8, CLNS1A, CLOCK, CLP1, CLPB, CLPP, CLPTM1, CLPTM1L, CLPX, CLSPN, CLSTN3, CLTA, CLTC, CLUH, CLYBL, CMAS, CMC1, CMC2, CMPK1, CMSS1, CMTM3, CMTM6, CMTR1, CMTR2,
CNBD2, CNBP, CNDP2, CNEP1R1, CNIH1, CNIH4, CNNM3, CNNM4, CNOT1, CNOT10, CNOT11, CNOT2, CNOT3, CNOT4, CNOT6, CNOT6L, CNOT8, CNP, CNPPD1, CNPY2, CNPY3, CNPY4, CNST, CNTD1, CNTROB,
COA3, COA4, COA6, COA7, COA8, COASY, COG1, COG3, COG4, COG5, COG6, COG7, COG8, COIL, COLGALT1, COMMD1, COMMD2, COMMD3, COMMD4, COMMD5, COMMD6, COMMD7, COMMD8, COMMD9, COMT,
COMTD1, COPA, COPB1, COPB2, COPE, COPG1, COPG2, COPS2, COPS3, COPS4, COPS5, COPS6, COPS7A, COPS8, COPZ1, COQ10A, COQ10B, COQ2, COQ3, COQ4, COQ5, COQ6, COQ7, COQ9, CORO1A,
CORO1C, CORO7, COTL1, COX10, COX11, COX14, COX15, COX16, COX17, COX18, COX19, COX20, COX4I1, COX5A, COX5B, COX6A1, COX6B1, COX6B2, COX6C, COX7A1, COX7A2, COX7A2L, COX7B, COX7C, COX8A,
CPA3, CPAP, CPEB2, CPEB3, CPEB4, CPLANE1, CPNE1, CPOX, CPPED1, CPQ, CPSF1, CPSF3, CPSF4, CPSF6, CPSF7, CPT1A, CPT2, CPTP, CPXM1, CR1L, CRADD, CRAMP1, CRAT, CRB3, CRCP,
CREB1, CREB3, CREBL2, CREBRF, CREBZF, CREG1, CRELD1, CRELD2, CRISP2, CRK, CRKL, CRLF2, CRLF3, CRLS1, CROCC, CROT, CRTAP, CRTC1, CRTC2, CRTC3, CRY2, CRYBA4, CRYL1, CRYZ, CRYZL1,
CS, CSDE1, CSE1L, CSF2, CSF2RB, CSF2RBP1, CSGALNACT2, CSK, CSNK1A1, CSNK1D, CSNK1E, CSNK1G1, CSNK1G2, CSNK1G3, CSNK2A1, CSNK2B, CSPP1, CSRP1, CST3, CST7, CSTB, CSTF1, CSTF2, CSTF3, CTBP1,
CTBP2, CTBS, CTC1, CTCF, CTDNEP1, CTDP1, CTDSP1, CTDSP2, CTDSPL, CTDSPL2, CTF1, CTNNA1, CTNNA3, CTNNAL1, CTNNB1, CTNND1, CTPS1, CTPS2, CTR9, CTRL, CTSA, CTSB, CTSC, CTSD, CTSE,
CTSL, CTTN, CTU1, CTU2, CUEDC2, CUL1, CUL2, CUL3, CUL4A, CUL4B, CUL5, CUL7, CUTA, CUTC, CWC15, CWC22, CWC25, CWC27, CWF19L1, CWF19L2, CXCR4, CXorf38, CYB561A3, CYB561D1, CYB561D2,
CYB5B, CYB5D1, CYB5D2, CYB5R1, CYB5R3, CYB5R4, CYBA, CYBC1, CYC1, CYCS, CYFIP1, CYFIP2, CYLD, CYP20A1, CYP2U1, CYP4B1, CYP4F3, CYP51A1, CYREN, CYSRT1, CYTH1, CYTH2, CYTH4, CZIB, D2HGDH,
DAAM1, DAD1, DAG1, DAGLB, DANCR, DAND5, DAP, DAP3, DAPK3, DARS1, DARS2, DAXX, DAZAP1, DAZAP2, DBF4, DBI, DBNL, DBR1, DBT, DBX2, DCAF10, DCAF11, DCAF12, DCAF13, DCAF17,
DCAF5, DCAF6, DCAF7, DCAF8, DCAKD, DCBLD1, DCK, DCLRE1A, DCLRE1B, DCLRE1C, DCP1A, DCP1B, DCP2, DCPH1, DCPS, DCTN1, DCTN2, DCTN4, DCTN5, DCTN6, DCTPP1, DCUN1D1, DCUN1D2, DCUN1D3, DCUN1D5,
DDAH2, DDB1, DDB2, DDHD1, DDHD2, DDI2, DDIAS, DDIT3, DDIT4, DDN, DDOST, DDR1, DDRGK1, DDT, DDX1, DDX11, DDX17, DDX18, DDX19A, DDX20, DDX21, DDX23, DDX24, DDX25, DDX27,
DDX28, DDX31, DDX39A, DDX39B, DDX3X, DDX3Y, DDX42, DDX43, DDX46, DDX47, DDX49, DDX5, DDX50, DDX52, DDX54, DDX55, DDX56, DDX59, DDX6, DECR2, DEDD, DEDD2, DEF6, DEF8, DEGS1,
DEK, DENND1A, DENND1B, DENND1C, DENND2D, DENND4A, DENND4B, DENND4C, DENND5A, DENND6A, DENND6B, DENR, DEPDC1, DEPDC1B, DEPDC5, DERA, DERL1, DERL2, DESI1, DET1, DEXI, DFFB, DGAT1, DGAT2, DGCR2,
DGCR8, DGKA, DGKD, DGKE, DGKZ, DGUOK, DHCR24, DHCR7, DHFR, DHODH, DHPS, DHRS1, DHRS11, DHRS13, DHRS3, DHRS4, DHRS7, DHRS7B, DHX15, DHX16, DHX29, DHX30, DHX33, DHX34, DHX35,
DHX36, DHX37, DHX38, DHX57, DHX58, DHX8, DHX9, DIABLO, DIAPH1, DIAPH3, DICER1, DIP2A, DIP2B, DIPK2A, DIS3, DIS3L, DIS3L2, DISP2, DKC1, DKKL1, DLAT, DLD, DLEC1, DLEU2, DLG1,
DLG4, DLGAP5, DLST, DLX1, DMAC2L, DMAP1, DMTF1, DMWD, DMXL1, DMXL2, DNA2, DNAAF1, DNAAF19, DNAAF2, DNAAF4, DNAAF5, DNAAF9, DNAH1, DNAI7, DNAJA1, DNAJA3, DNAJB1, DNAJB11, DNAJB12, DNAJB14,
DNAJB2, DNAJB3P, DNAJB4, DNAJB6, DNAJB9, DNAJC1, DNAJC10, DNAJC11, DNAJC12, DNAJC13, DNAJC14, DNAJC16, DNAJC17, DNAJC19, DNAJC2, DNAJC21, DNAJC24, DNAJC25, DNAJC27, DNAJC3, DNAJC30, DNAJC4, DNAJC5, DNAJC7, DNAJC9,
DNAL4, DNALI1, DNASE1L1, DNASE2, DNLZ, DNM1L, DNM2, DNMT1, DNMT3A, DNPEP, DNPH1, DNTTIP1, DNTTIP2, DOCK10, DOCK11, DOCK2, DOCK7, DOCK8, DOCK9, DOHH, DOK1, DOK2, DOK3, DOLK, DOLPP1,
DONSON, DOP1A, DOT1L, DPAGT1, DPF2, DPF3, DPH1, DPH3, DPH5, DPH6, DPH7, DPM1, DPM2, DPM3, DPP3, DPP4, DPP7, DPP8, DPP9, DPY19L1, DPY19L3, DPY19L4, DPYSL2, DR1, DRAM2,
DRAP1, DRC8, DRD3, DRG1, DRG2, DROSHA, DSCC1, DSCR8, DSEL, DSN1, DSTN, DSTYK, DTD1, DTD2, DTL, DTNB, DTNBP1, DTWD1, DTWD2, DTX3, DTX3L, DTX4, DTYMK, DUS1L, DUS2,
DUS3L, DUS4L, DUSP1, DUSP10, DUSP11, DUSP12, DUSP16, DUSP18, DUSP19, DUSP2, DUSP23, DUSP28, DUSP3, DUSP5, DUSP6, DUSP7, DUT, DVL1, DVL2, DVL3, DXO, DYM, DYNC1H1, DYNC1I2, DYNC1LI1,
DYNC1LI2, DYNLL1, DYNLRB1, DYNLT3, DYRK1A, DYRK2, DYRK3, DZANK1, DZIP3, E2F1, E2F2, E2F3, E2F4, E2F6, E2F7, E2F8, E4F1, EAF1, EAF2, EAPP, EARS2, EBAG9, EBNA1BP2, EBP, EBPL,
ECD, ECE1, ECE2, ECH1, ECHDC1, ECHS1, ECI1, ECI2, ECT2, EDA, EDC3, EDC4, EDEM1, EDEM3, EDF1, EDRF1, EEA1, EED, EEF1A1, EEF1B2, EEF1D, EEF1E1, EEF1G, EEF2K, EEF2KMT,
EEFSEC, EFCAB11, EFCAB14, EFCAB7, EFCAB8, EFEMP2, EFHD2, EFL1, EFNB1, EFTUD2, EGLN1, EGLN2, EGR1, EGR2, EHBP1L1, EHD1, EHD4, EHMT1, EHMT2, EID1, EID2B, EIF1, EIF1AD, EIF1AX, EIF1B,
EIF2A, EIF2AK1, EIF2AK2, EIF2AK3, EIF2AK4, EIF2B1, EIF2B2, EIF2B3, EIF2B4, EIF2B5, EIF2D, EIF2S1, EIF2S2, EIF2S3, EIF3A, EIF3B, EMSY, ERG28, FAAP100, FAAP20, FAAP24, FAM174C, FERRY3, FIMP1, FIRRM,
FMC1, GET3, GOLM2, GON7, GPAT4, GRK2, HAPSTR1, HDIP1, HIKESHI, HPF1, HROB, IFT38, IL40, ILRUN, INAVA, INTS11, INTS13, INTS15, INTS6L, KASH5, KAT14, KICS2, KNL1, KYAT1, LRMDA,
LTAP1, MACIR, MAIP1, MAPDA, METTL26, MICOS13, MISO1, MIX23, MOSMO, MRNIP, MTNAP1, MTRES1, MTRFR, MYG1, NAXD, NAXE, NCBP3, NDUFAF8, NKAPD1, NOPCHAP1, ODAD3, ODR4, PAXX, PGGHG, PHAF1,
PIERCE1, PIERCE2, PJVK, POLR1G, PRMT2IP, PRXL2C, QTGAL, RAB5IF, RADX, RBIS, REX1BD, RIGI, RIMOC1, RIOX1, RLIG1, RMC1, RMP64, RTRAF, RUSF1, SAMTOR, SELENOH, SGF29, SHFL, SHLD1, SLC49A4,
SLF1, SOFU1, SPINDOC, SPMAP1, SPMIP4, SPOUT1, STEEP1, SVBP, TASL, TEDC1, TEDC2, TIMM29, TLE5, TMEM250, TMEM267, TMEM268, TRIR, TRMO, TSLIG2, TSPOAP1, TWNK, UQCC4, UQCC6, UTP25, UTP4,
VMA22, VPS26C, VSIR, WASHC3, WDCP, XTBD1, YJU2, YJU2B, ZFTA, ZFTRAF1, ZNG1A, ZSWIM9

Gene set: H3K27ac_MEL cell line_mm9_1
